Relations of Homo sapiens ARHGAP1 in MSigDB transcription factor motif sets, through Pathway Commons

ARHGAP1 has its expression controlled by ELK1; ETS1; ETV7; GABPA; GABPB1; GABPB2; KAT2B; MEIS1; SP1; SRF; ZNF384.